Gene set: abnormal surfactant composition
Species: Mus musculus (genes given as human orthologs)
Database: Harmonizome dataset MPO Gene-Phenotype Associations
Description: anomaly in the chemical constituents of surfactant, a phospholipid present in the lungs that controls surface tension in the alveoli (Mammalian Phenotype Ontology, MP_0004781)
Link: http://www.informatics.jax.org/searches/Phat.cgi?id=MP:0004781
Set type: phenotype
Association: gene-phenotype associations from phenotyping studies of knockout mice
Measurement: association by various assays depending on phenotype

Genes (7):
- ABCA3 (ATP binding cassette subfamily A member 3)
- CRH (corticotropin releasing hormone)
- NPC1 (NPC intracellular cholesterol transporter 1)
- NPC2 (NPC intracellular cholesterol transporter 2)
- SFTPB (surfactant protein B)
- SFTPD (surfactant protein D)
- TMEM38B (transmembrane protein 38B)
